GO term: calcium ion import into cytosol
Species: Mus musculus
Database: Gene Ontology annotations
Description: The directed movement of calcium ion into a cytosol.
Identifier: GO:1902656
Parent terms: is a calcium ion transport
Child terms with annotated genes: calcium ion import across plasma membrane (20)
Aspect: biological process
Evidence codes: IEA electronic annotation; ISO sequence orthology; ISS sequence or structural similarity

Genes annotated directly (2):
- Trpv4 (transient receptor potential cation channel, subfamily V, member 4): involved in, ISS; IEA; ISO
- Ms4a1 (membrane-spanning 4-domains, subfamily A, member 1): involved in, IEA; ISO

Further genes annotated to more specific terms (19):
- Cacna1a (calcium channel, voltage-dependent, P/Q type, alpha 1A subunit)
- Cacna1b (calcium channel, voltage-dependent, N type, alpha 1B subunit)
- Cacna1c (calcium channel, voltage-dependent, L type, alpha 1C subunit)
- Cacna1d (calcium channel, voltage-dependent, L type, alpha 1D subunit)
- Cacna1e (calcium channel, voltage-dependent, R type, alpha 1E subunit)
- Cacna1f (calcium channel, voltage-dependent, alpha 1F subunit)
- Cacna1s (calcium channel, voltage-dependent, L type, alpha 1S subunit)
- Pawr (pro-apoptotic WT1 regulator)
- Slc24a2 (solute carrier family 24 (sodium/potassium/calcium exchanger), member 2)
- Slc24a4 (solute carrier family 24 (sodium/potassium/calcium exchanger), member 4)
- Slc8a2 (solute carrier family 8 (sodium/calcium exchanger), member 2)
- Slc8a3 (solute carrier family 8 (sodium/calcium exchanger), member 3)
- Trpm1 (transient receptor potential cation channel, subfamily M, member 1)
- Trpm2 (transient receptor potential cation channel, subfamily M, member 2)
- Trpv1 (transient receptor potential cation channel, subfamily V, member 1)
- Trpv2 (transient receptor potential cation channel, subfamily V, member 2)
- Trpv3 (transient receptor potential cation channel, subfamily V, member 3)
- Trpv5 (transient receptor potential cation channel, subfamily V, member 5)
- Trpv6 (transient receptor potential cation channel, subfamily V, member 6)
